Compound: CHOLECALCIFEROL
Species: Homo sapiens
Database: DGIdb

Targets (12):
- AR (androgen receptor): DTC
- FCGR3B (Fc gamma receptor IIIb): NCI
- EHMT2 (euchromatic histone lysine methyltransferase 2): DTC
- MAPT (microtubule associated protein tau): DTC
- RORC (RAR related orphan receptor C): DTC
- CYP3A4 (cytochrome P450 family 3 subfamily A member 4): DTC
- GMNN (geminin DNA replication inhibitor): DTC
- VDR (vitamin D receptor): agonist; ChEMBL, DTC, TTD
- NFE2L2 (NFE2 like bZIP transcription factor 2): DTC
- ESR1 (estrogen receptor 1): DTC
- ALOX15 (arachidonate 15-lipoxygenase): DTC
- FAS (Fas cell surface death receptor): NCI
